GTEx eQTL 2025
Organism: Homo sapiens
Source: Harmonizome
Significance values for all gene-SNP pairs testing likelihood that SNP affects gene expression

## chrX_79399994_C_T_b38
SNP on Chromosome X (Genotype Tissue Expression, rs5959339)
Genes: ITM2A

## chr2_166379956_C_A_b38
SNP on Chromosome 2 (Genotype Tissue Expression, rs6723604)
Genes: SCN9A

## chr4_76269749_T_C_b38
SNP on Chromosome 4 (Genotype Tissue Expression, rs1876540)
Genes: FAM47E-STBD1

## chr11_408352_C_A_b38
SNP on Chromosome 11 (Genotype Tissue Expression, rs7396562)
Genes: SIGIRR

## chr2_198966046_G_C_b38
SNP on Chromosome 2 (Genotype Tissue Expression, rs1840750)
Genes: SATB2

## chr4_959910_A_C_b38
SNP on Chromosome 4 (Genotype Tissue Expression, rs4690326)
Genes: DGKQ, IDUA

## chr17_868636_C_T_b38
SNP on Chromosome 17 (Genotype Tissue Expression, rs510856)
Genes: NXN

## chrX_155239176_T_C_b38
SNP on Chromosome X (Genotype Tissue Expression, rs11887)
Genes: F8A1

## chr2_112258785_C_T_b38
SNP on Chromosome 2 (Genotype Tissue Expression, rs11695974)
Genes: ZC3H8

## chr2_20684786_A_C_b38
SNP on Chromosome 2 (Genotype Tissue Expression, rs10171934)
Genes: LDAH

## chr7_67013282_T_C_b38
SNP on Chromosome 7 (Genotype Tissue Expression, rs55702507)
Genes: TYW1

## chr9_128407589_A_C_b38
SNP on Chromosome 9 (Genotype Tissue Expression, rs12337636)
Genes: CERCAM

## chr6_32644549_C_T_b38
SNP on Chromosome 6 (Genotype Tissue Expression, rs9273079)
Genes: HLA-DQA1

## chr19_4969042_A_G_b38
SNP on Chromosome 19 (Genotype Tissue Expression, rs57070985)
Genes: KDM4B

## chr5_80628382_C_T_b38
SNP on Chromosome 5 (Genotype Tissue Expression, rs376386018)
Genes: DHFR

## chr4_152809288_C_G_b38
SNP on Chromosome 4 (Genotype Tissue Expression, rs6535877)
Genes: ARFIP1

## chrX_49608964_T_C_b38
SNP on Chromosome X (Genotype Tissue Expression, rs5953326)
Genes: GAGE2A

## chr19_574545_C_T_b38
SNP on Chromosome 19 (Genotype Tissue Expression, rs151237303)
Genes: BSG

## chr2_64997954_G_GC_b38
SNP on Chromosome 2 (Genotype Tissue Expression, rs72538440)
Genes: SLC1A4

## chr2_202811382_C_T_b38
SNP on Chromosome 2 (Genotype Tissue Expression, rs115400054)
Genes: NBEAL1

## chr2_97565292_T_C_b38
SNP on Chromosome 2 (Genotype Tissue Expression, rs2122174)
Genes: ANKRD36

## chr4_6283501_C_G_b38
SNP on Chromosome 4 (Genotype Tissue Expression, rs4343789)
Genes: WFS1

## chr7_73833402_T_C_b38
SNP on Chromosome 7 (Genotype Tissue Expression, rs6968360)
Genes: METTL27

## chr7_7223408_C_G_b38
SNP on Chromosome 7 (Genotype Tissue Expression, rs10256877)
Genes: C1GALT1

## chr1_28186262_G_C_b38
SNP on Chromosome 1 (Genotype Tissue Expression, rs2481982)
Genes: ATP5IF1

## chr7_75429830_C_T_b38
SNP on Chromosome 7 (Genotype Tissue Expression, rs6979377)
Genes: POM121C

## chr7_22496774_C_T_b38
SNP on Chromosome 7 (Genotype Tissue Expression, rs10950908)
Genes: STEAP1B, RAPGEF5

## chr16_53418308_CACT_C_b38
SNP on Chromosome 16 (Genotype Tissue Expression, rs3067149)
Genes: RBL2

## chr2_112014253_C_G_b38
SNP on Chromosome 2 (Genotype Tissue Expression, rs4441478)
Genes: MERTK

## chr7_76073897_T_C_b38
SNP on Chromosome 7 (Genotype Tissue Expression, rs78085898)
Genes: STYXL1

